PLN (Homo sapiens): relations recorded in curated interaction databases

PLN interacts with ACTA1 (HPRD) [PMID 12480535]; ARL13B (IntAct/BioGRID) [PMID 32296183]; ASGR2 (IntAct/BioGRID) [PMID 32296183]; ATP2A1 (BioGRID/HPRD) [PMID 10551848, 11526231, 12032137]; ATP2A2 (BioGRID/HPRD) [PMID 10809745, 11854448, 12032137, 28890335, 31046837]; ATP6V0E1 (IntAct/BioGRID) [PMID 32296183]; BCL2L13 (IntAct/BioGRID) [PMID 25910212, 32296183]; BIK (IntAct/BioGRID) [PMID 32296183]; CD53 (IntAct/BioGRID) [PMID 32296183]; CLDN7 (IntAct/BioGRID) [PMID 32296183]; CLEC2D (IntAct/BioGRID) [PMID 32296183]; CNN1 (HPRD) [PMID 12480535]; CPLX4 (IntAct/BioGRID) [PMID 32296183]; CREB3 (IntAct/BioGRID) [PMID 25910212]; CREB3L1 (IntAct/BioGRID) [PMID 25910212]; DMPK (IntAct/BioGRID/HPRD) [PMID 15598648]; DVL3 (IntAct/BioGRID) [PMID 21988832]; EDA (IntAct/BioGRID) [PMID 24722188, 25416956, 25910212, 31515488, 32296183]; ELOVL4 (IntAct/BioGRID) [PMID 32296183]; EMP3 (IntAct) [PMID 30614533]; FAM209A (IntAct/BioGRID) [PMID 32296183]; FKBP8 (IntAct/BioGRID) [PMID 32296183]; FNDC9 (IntAct/BioGRID) [PMID 32296183]; GJA8 (IntAct/BioGRID) [PMID 32296183]; GPR152 (IntAct/BioGRID) [PMID 32296183].
PLN interacts with GPR37L1 (IntAct/BioGRID) [PMID 32296183]; GPX8 (IntAct/BioGRID) [PMID 32296183]; HIBADH (IntAct/BioGRID) [PMID 32296183]; HSD17B13 (IntAct/BioGRID) [PMID 32296183]; IRAG1 (HPRD) [PMID 12480535]; ITPR1 (HPRD) [PMID 12480535]; KIR2DL3 (IntAct/BioGRID) [PMID 32296183]; LDLRAD1 (IntAct/BioGRID) [PMID 24722188, 32296183]; LSMEM2 (IntAct/BioGRID) [PMID 32296183]; MFF (IntAct/BioGRID) [PMID 32296183]; MFSD5 (IntAct/BioGRID) [PMID 32296183]; MGST2 (IntAct/BioGRID) [PMID 32296183]; MGST3 (IntAct/BioGRID) [PMID 32296183]; MS4A7 (IntAct/BioGRID) [PMID 32296183]; MTIF3 (IntAct/BioGRID) [PMID 32296183]; MUC1 (IntAct/BioGRID) [PMID 32296183]; PLPPR1 (IntAct/BioGRID) [PMID 32296183]; PPP1R3A (BioGRID/HPRD) [PMID 9845327]; PRKACA (HPRD) [PMID 3759968]; PRKG1 (HPRD) [PMID 12480535]; RTN3 (IntAct/BioGRID) [PMID 32296183]; S100A1 (HPRD) [PMID 12804600]; SAR1A (IntAct/BioGRID) [PMID 32296183]; SDC3 (BioGRID) [PMID 32296183]; SIT1 (IntAct/BioGRID) [PMID 32296183].
PLN interacts with SLC14A2 (IntAct/BioGRID) [PMID 32296183]; SLC30A8 (IntAct/BioGRID) [PMID 32296183]; SLC34A2 (IntAct/BioGRID) [PMID 32296183]; SLC35C2 (IntAct/BioGRID) [PMID 32296183]; SLC39A2 (IntAct/BioGRID) [PMID 32296183]; SLN (BioGRID/HPRD) [PMID 12032137, 12692302]; SPACA1 (IntAct/BioGRID) [PMID 32296183]; SPAG4 (IntAct/BioGRID) [PMID 32296183]; SQSTM1 (BioGRID) [PMID 26040000]; STX1A (IntAct/BioGRID) [PMID 32296183]; STX2 (IntAct/BioGRID) [PMID 32296183]; TMEM106C (IntAct/BioGRID) [PMID 32296183]; TMEM179B (IntAct/BioGRID) [PMID 32296183]; TMEM205 (IntAct/BioGRID) [PMID 32296183]; TMEM31 (BioGRID) [PMID 32296183]; TMEM45A (IntAct/BioGRID) [PMID 32296183]; TMEM45B (IntAct/BioGRID) [PMID 32296183]; TMEM52B (IntAct/BioGRID) [PMID 32296183]; TMEM79 (IntAct/BioGRID) [PMID 24722188]; TMEM86B (IntAct/BioGRID) [PMID 32296183]; TMPRSS2 (IntAct/BioGRID) [PMID 32296183]; VMP1 (BioGRID) [PMID 28890335].
PLN is in a complex with ATP2A1 (CORUM) [PMID 24358354]; ATP2A2 (CORUM) [PMID 24358354, 25208486, 26292938]; ILK (CORUM) [PMID 25208486]; SLN (CORUM) [PMID 24358354].